GO term: 6-phosphofructokinase activity
Species: Gallus gallus
Database: Gene Ontology annotations
Description: Catalysis of the reaction: ATP + D-fructose-6-phosphate = ADP + D-fructose 1,6-bisphosphate.
Identifier: GO:0003872
Synonyms: 6-phosphofructokinase reduction
Parent terms: is a phosphofructokinase activity
Aspect: molecular function
Evidence codes: IBA biological aspect of ancestor; IEA electronic annotation

Genes annotated directly (3):
- PFKL (phosphofructokinase, liver type): enables, IEA; IBA
- PFKM (phosphofructokinase, muscle): enables, IEA; IBA
- PFKP (phosphofructokinase, platelet): enables, IEA; IBA
